# Retinal Vein Occlusion

Organism: Homo sapiens
Source: Harmonizome dataset DisGeNET Gene-Disease Associations
Set type: disease
Association: gene-disease associations curated from genetic association studies
Measurement: genetic association by data aggregation from genome-wide association and other genetic association studies

Genes (76):
- RPTOR (regulatory associated protein of MTOR complex 1)
- APOE (apolipoprotein E)
- VKORC1 (vitamin K epoxide reductase complex subunit 1)
- FLT1 (fms related receptor tyrosine kinase 1)
- CPB2 (carboxypeptidase B2)
- AQP4 (aquaporin 4)
- PON1 (paraoxonase 1)
- ROS1 (ROS proto-oncogene 1, receptor tyrosine kinase)
- IL1B (interleukin 1 beta)
- HEY1 (hes related family bHLH transcription factor with YRPW motif 1)
- SERPINE1 (serpin family E member 1)
- IL17A (interleukin 17A)
- CSF1R (colony stimulating factor 1 receptor)
- SERPINC1 (serpin family C member 1)
- HYLS1 (HYLS1 centriolar and ciliogenesis associated)
- F2 (coagulation factor II, thrombin)
- AQP1 (aquaporin 1 (Colton blood group))
- PHLDA2 (pleckstrin homology like domain family A member 2)
- CXCL10 (C-X-C motif chemokine ligand 10)
- LPA (lipoprotein(a))
- IFNG (interferon gamma)
- CX3CR1 (C-X3-C motif chemokine receptor 1)
- PPP1R12A (protein phosphatase 1 regulatory subunit 12A)
- CCL22 (C-C motif chemokine ligand 22)
- ALB (albumin)
- MAPKAP1 (MAPK associated protein 1)
- MYOC (myocilin)
- FGF2 (fibroblast growth factor 2)
- MMP10 (matrix metallopeptidase 10)
- VEGFA (vascular endothelial growth factor A)
- SEMA3A (semaphorin 3A)
- VEGFB (vascular endothelial growth factor B)
- LOXL1 (lysyl oxidase like 1)
- CCL25 (C-C motif chemokine ligand 25)
- PNP (purine nucleoside phosphorylase)
- IL6 (interleukin 6)
- MMRN1 (multimerin 1)
- TNPO1 (transportin 1)
- KCNJ10 (potassium inwardly rectifying channel subfamily J member 10)
- TDRD9 (tudor domain containing 9)
- TNFRSF10A (TNF receptor superfamily member 10a)
- IL2 (interleukin 2)
- VCAM1 (vascular cell adhesion molecule 1)
- JAK2 (Janus kinase 2)
- MTHFR (methylenetetrahydrofolate reductase)
- CYP1B1 (cytochrome P450 family 1 subfamily B member 1)
- NRP1 (neuropilin 1)
- PROC (protein C, inactivator of coagulation factors Va and VIIIa)
- CCL8 (C-C motif chemokine ligand 8)
- PLXNA2 (plexin A2)
- COX8A (cytochrome c oxidase subunit 8A)
- CCL13 (C-C motif chemokine ligand 13)
- LOC102724560 (cystathionine beta-synthase like)
- SESN2 (sestrin 2)
- S100A12 (S100 calcium binding protein A12)
- CXCL9 (C-X-C motif chemokine ligand 9)
- IL16 (interleukin 16)
- NOS3 (nitric oxide synthase 3)
- CXCL12 (C-X-C motif chemokine ligand 12)
- IL10 (interleukin 10)
- F5 (coagulation factor V)
- CCL21 (C-C motif chemokine ligand 21)
- MMP2 (matrix metallopeptidase 2)
- CXCL11 (C-X-C motif chemokine ligand 11)
- CBS (cystathionine beta-synthase)
- TNF (tumor necrosis factor)
- HPSE (heparanase)
- IL4 (interleukin 4)
- ITGA2 (integrin subunit alpha 2)
- CCL7 (C-C motif chemokine ligand 7)
- WASF1 (WASP family member 1)
- EDN1 (endothelin 1)
- SERPINB2 (serpin family B member 2)
- IL18 (interleukin 18)
- ACE (angiotensin I converting enzyme)
- CXCL8 (C-X-C motif chemokine ligand 8)

Link: https://www.disgenet.org/browser/0/1/0/C0035328
